Organism: Homo sapiens
Source: ENCORI (starBase), predicted sites supported by Argonaute CLIP-seq

Targets (486):
AAK1, ABCG1, ABL1, AC118553.2, ACAP2, ACBD5, ACP1, ACVR1B, ADAR, ADD2, ADIPOR2, AGK, AGO1, AHCTF1, AHNAK2, AKAP11, AKAP13, AL031708.1, AL035461.3, ALDH3A2, ALDH4A1, AMMECR1L, AMOT, ANKRD52, ANP32E,
AP2M1, AP5Z1, APLP2, ARHGAP29, ARHGEF12, ARID1A, ARID5B, ARL1, ARL10, ARL8B, ASPM, ATF6, ATG12, ATP2A2, ATP2B2, ATP6V1E1, ATRN, ATXN7L3B, B3GALT6, BAZ1B, BCORL1, BEND4, BLTP3A, BMP2, BRAF,
BRD3, BRD4, BRI3BP, C11orf87, C12orf43, C17orf58, C1orf116, C1orf21, C4orf46, CAB39, CALD1, CAND1, CAPRIN2, CAVIN1, CBX3, CCDC93, CCNF, CCR7, CDC23, CDC50A, CDS2, CELSR3, CEP170B, CHAMP1, CHD9,
CIZ1, CLOCK, CNOT6, COASY, COL2A1, COL6A2, CPD, CRAMP1, CREBRF, CRLF3, CRLS1, CSRNP3, CTNNA1, CTSF, CTTNBP2, CUX1, D2HGDH, DBF4, DBN1, DCBLD2, DCK, DCTN5, DDAH1, DDI2, DDX3X,
DDX6, DEDD, DFFA, DGCR8, DGKZ, DHX36, DLAT, DMXL2, DNASE1L1, DRC4, DYNC1LI2, DYRK1A, E2F2, EFNA5, EIF4E2, EIF4G3, ELK4, ENSA, ENTR1, ERGIC1, EYA3, FAM219B, FAM8A1, FBXL20, FGF12,
FGFBP3, FKBP5, FKBP8, FLNA, FMNL3, FOSL1, FOSL2, FRS2, FURIN, FYCO1, FZD5, GALNT3, GALNT6, GATA2, GATA4, GDAP1, GET1, GFPT1, GLCCI1, GLOD4, GNA13, GNG12, GNS, GOLGA3, GPM6B,
GPR161, GPR180, GPT2, GRB2, GSTA4, GUCD1, HAPSTR1, HARS1, HERC2, HIC2, HIPK2, HIPK3, HIVEP3, HMGCS1, HNRNPA1, HOXB3, HSPA12A, ICE2, ICMT, IGF1R, IGF2BP1, IGFBP4, IL6ST, INHBB, INO80E,
INTS4, IPO9, IRF2, IRGQ, ISCA1, ITGA2, ITPRIPL2, JADE2, JPT2, KCNIP2, KCNJ10, KCNJ11, KDM5A, KDM5C, KLHL21, KLK4, KMT2A, KMT2D, KMT5B, KNOP1, KPNA6, LDB3, LDLRAD2, LETM1, LIPG,
LNPEP, LRRC20, LRRFIP2, MACROH2A1, MAGI3, MAMLD1, MANEAL, MAP1B, MAPK1, MARCKS, MARCKSL1, MBIP, MED26, MEF2D, MGAT5, MKLN1, MLXIP, MMS19, MNT, MOCS1, MPHOSPH8, MREG, MROH7-TTC4, MRPL10, MSI2,
MSL2, MTCL2, MUC5B, MYBPC3, MYL6, MYO18A, MYO1B, NAA15, NAPG, NCAPD2, NCAPG, NCEH1, NCOR2, NCR3LG1, NDFIP2, NECTIN1, NFIX, NFX1, NHLRC2, NHSL3, NISCH, NKX3-1, NMNAT2, NR1H2, NR3C1,
NR4A1, NRF1, NRP1, NT5DC1, NT5DC3, NT5E, NUAK2, NUB1, NUFIP2, NUP155, NUP160, NUP210, NUP58, NUTF2, NYNRIN, ONECUT2, ORAI1, PAFAH1B1, PAIP2, PAK2, PAPOLA, PARD6G, PDIA4, PDIK1L, PDK1,
PDS5A, PDXP, PEBP1, PEF1, PGR, PHC1, PHC3, PHF20, PI4K2A, PIGS, PIK3R3, PIM2, PINX1, PIP4K2A, PITPNA, PITPNM2, PJA2, PLAGL2, PLEKHA2, PLEKHG5, PLEKHO2, PLPP2, PODXL, POLA2, POLR2C,
POU2F1, PPARA, PPME1, PPP1R8, PPP3R1, PSMD1, PTGES3, PTK2, PTPN11, PTPRT, PUS7L, PYGB, RAB10, RAB13, RALGAPB, RAN, RANBP10, RAP1A, RAPGEF5, RAPH1, RBM14, RBM14-RBM4, RBM28, RBM4, RBM8A,
RBMS1, RBX1, RCC2, RDH10, RDH11, REST, RHBDD1, RIC8A, RIMS4, RIT1, RLIG1, RMND5A, RNF168, RPL15, RPL23A, RPL31, RPN2, RPS6KA2, RPS6KA4, RREB1, RSL1D1, RTL10, SAMD1, SAR1B, SARM1,
SBDS, SCML1, SCRG1, SDAD1, SEC22C, SEC63, SECISBP2L, SELENOW, SERINC1, SERINC2, SESTD1, SETD5, SETD7, SFSWAP, SFT2D3, SFXN5, SGCB, SHANK3, SKP1, SKP2, SLC25A13, SLC25A6, SLC2A1, SLC31A1, SLC38A1,
SLC39A9, SLC60A1, SLC71A1, SLC7A1, SLC7A5, SLC9A1, SMURF2, SOBP, SOX6, SOX7, SPATA2, SPOPL, SRGAP1, SRSF3, SSH1, SSH2, STC1, STYX, SUCO, SYNGR3, SYNJ1, TACC1, TAF4, TBC1D16, TBC1D20,
TBCK, TBR1, TBX3, TCF3, TCF4, TCOF1, TENT4B, TFCP2L1, TGFBR3, TGFBRAP1, THUMPD1, TMEM167A, TMEM181, TMEM245, TMEM86A, TNRC6B, TNRC6C, TNS3, TOB2, TOLLIP, TOR1B, TRIM4, TRIM44, TTC4, TULP4,
TWF1, UBE2A, UBE2B, UBE2K, UBE2W, UBE2Z, UBL4A, UBQLN1, UBR1, UNG, USP38, USP53, VAMP2, VANGL1, VAT1L, VKORC1L1, VPS35, WARS1, WASL, WDCP, WDR75, WNK1, WSB1, WSB2, WWTR1,
XPNPEP3, XPO5, XYLB, YWHAG, Z83844.2, ZBTB18, ZBTB20, ZBTB3, ZBTB43, ZBTB5, ZC3HAV1, ZC3HAV1L, ZCCHC24, ZDHHC2, ZDHHC9, ZER1, ZFP36L2, ZHX1, ZKSCAN1, ZMIZ1, ZMIZ2, ZNF134, ZNF189, ZNF207, ZNF286A,
ZNF317, ZNF331, ZNF493, ZNF507, ZNF623, ZNF638, ZNF652, ZNF691, ZNF704, ZNF776, ZRANB1

microRNA: hsa-miR-378b
